Organism: Homo sapiens
Source: miEAA, miRTarBase mature

microRNAs (16):
hsa-miR-221-3p hsa-miR-222-3p hsa-miR-2276-5p hsa-miR-299-5p hsa-miR-29b-2-5p hsa-miR-4279 hsa-miR-4691-5p hsa-miR-5197-5p hsa-miR-548c-3p hsa-miR-5692a hsa-miR-642a-5p hsa-miR-659-3p hsa-miR-6777-3p hsa-miR-6792-3p hsa-miR-6845-3p hsa-miR-6892-3p

microRNA set: FAM84A
